BIOCARTA_CTBP1_PATHWAY
Homo sapiens, MSigDB C2, Enrichment Map gene sets

Genes (5):
CTBP1, SAE1, SUMO1, UBA2, UBE2I
